# Memory CD8+ T cell, Blood

Organism: Homo sapiens
Source: CellMarker 2.0
Tissue: Blood
Condition: normal

Marker genes (8):
- CD3: experiment (PMID 35185925)
- CD38 (CD38 molecule): experiment (PMID 35185925)
- CD8A (CD8 subunit alpha): reported as CD8; experiment (PMID 35185925)
- FGFBP2 (fibroblast growth factor binding protein 2): experiment (PMID 32042196)
- GNLY (granulysin): experiment (PMID 32042196)
- GZMH (granzyme H): experiment (PMID 32042196)
- HLADR: experiment (PMID 35185925)
- IL7R (interleukin 7 receptor): reported as CD127; experiment (PMID 35185925)

Cell Ontology: CL:0000909
Papers: Peripheral CD8 + T cell characteristics associated with durable responses to immune checkpoint blockade in patients with metastatic melanoma. Nature medicine 2020 (PMID 32042196) | High Interferon Signature Leads to Increased STAT1/3/5 Phosphorylation in PBMCs From SLE Patients by Single Cell Mass Cytometry. Frontiers in immunology 2022 (PMID 35185925)
